Organism: Mus musculus
Source: miEAA, miRTarBase mature

microRNAs (4):
- mmu-miR-3078-5p
- mmu-miR-544-5p
- mmu-miR-742-3p
- mmu-miR-875-3p

microRNA set: Sspn
